Organism: Homo sapiens
Source: Enrichr library lncHUB lncRNA Co-Expression
Set type: genes whose expression correlates most with the named gene across public RNA-seq samples
Resource: https://amp.pharm.mssm.edu/lnchub/

Genes (100):
PCDHGA8, FOXG1, DCLK2, PCDHGB1, ACYP2, GAP43, HEPACAM, GDI1, PCDHGA3, HEPN1, FMN2, PCDHGB3, SCHIP1, PMP2, MAGED4, CDKL3, GFAP, ZDHHC15, FEZ1, ATG14, COA5, ZNF853, STK33, CADM4, FAM229B,
SLC1A3, RFX4, HSD11B1L, BRD3OS, ICA1L, SMARCD3, PTCHD1, POU3F2, GDF1, MAGED4B, PCDHGA12, SRRM5, FAM187A, ZNF428, CCDC136, PCDHGA4, PTN, SEPTIN7, PCDHGA7, DNAAF19, RGS6, NR2E1, PCDHGB2, PPP2R2B, TUBB2B,
KCNIP1, TUBG2, MLC1, PCDHGB4, PCDHGA5, RGMA, PRKRIP1, ZSCAN18, CHST10, SNCAIP, PCDHGA9, TTYH1, METRN, CORO2B, ID3, DNAJC18, UBE2D4, PCDHGA6, PCDHGB5, PCDHGA1, TMEM240, PSRC1, POMGNT2, SERTM2, CNN3,
DENND2A, DTNA, NIM1K, PCDHGA11, TUBA1A, DPYSL5, PCDHGA2, ATP1B2, PCDHGB7, GRIK5, PCDHGC5, POU6F1, ZNF177, DCX, KLHDC8A, PCDHGB6, CLIP3, JAM2, TRIM9, FSD1, LRRC4B, RAB41, CERS1, CACNG7, ZNF559-ZNF177

Set: PHEX-AS1
